Transcription factor: Ppargc1b (peroxisome proliferative activated receptor, gamma, coactivator 1 beta)
Species: Mus musculus
Database: TransmiR v3, ChIP-seq

Level 1: binding at a predicted promoter (92):
mmu-mir-8100 mmu-mir-8116 mmu-mir-146b mmu-mir-6986 mmu-mir-484 mmu-mir-6915 mmu-mir-6537 mmu-mir-143 mmu-mir-138-2 mmu-mir-7057 mmu-mir-6374 mmu-mir-3962 mmu-mir-674 mmu-mir-8111 mmu-mir-760 mmu-mir-6930 mmu-mir-7012 mmu-mir-101c mmu-mir-6988 mmu-mir-497a mmu-mir-7081 mmu-mir-7088 mmu-mir-505 mmu-mir-6516 mmu-mir-2861
mmu-mir-12201 mmu-mir-27b mmu-mir-12180 mmu-mir-350 mmu-mir-5104b mmu-mir-7087 mmu-mir-3960 mmu-mir-23b mmu-mir-7655 mmu-mir-28a mmu-mir-1941 mmu-mir-12185 mmu-mir-449c mmu-mir-5113 mmu-mir-7084 mmu-mir-718 mmu-mir-7676-2 mmu-mir-6963 mmu-mir-5135 mmu-mir-6376 mmu-mir-6367 mmu-mir-211 mmu-mir-3100 mmu-mir-3473f mmu-mir-145a
mmu-mir-130b mmu-mir-5627 mmu-mir-3083b mmu-mir-26a-2 mmu-mir-6957 mmu-mir-195a mmu-mir-7085 mmu-mir-702 mmu-mir-1191a mmu-mir-6539 mmu-mir-1942 mmu-mir-6546 mmu-mir-185 mmu-mir-3473e mmu-mir-8102 mmu-mir-3065 mmu-mir-24-1 mmu-mir-7059 mmu-mir-12193 mmu-mir-688 mmu-mir-7688 mmu-mir-7062 mmu-mir-1946b mmu-mir-6914 mmu-mir-7047
mmu-mir-706 mmu-mir-449a mmu-mir-6956 mmu-mir-6995 mmu-mir-546 mmu-mir-3473c mmu-mir-301b mmu-mir-5112 mmu-mir-1970c mmu-mir-3057 mmu-mir-12196 mmu-mir-1928 mmu-mir-8114 mmu-mir-12186 mmu-mir-7016 mmu-mir-449b mmu-mir-6928

Level 2: binding at a promoter supported by high-throughput data (132):
mmu-mir-7024, mmu-mir-877, mmu-mir-5123, mmu-mir-33, mmu-mir-6946, mmu-mir-3060, mmu-mir-7a-1, mmu-mir-3077, mmu-mir-501, mmu-mir-30d, mmu-mir-7665, mmu-mir-1943, mmu-mir-664, mmu-mir-7661, mmu-mir-5106, mmu-mir-7670, mmu-mir-219b, mmu-mir-707, mmu-mir-3058, mmu-mir-5125, mmu-mir-207, mmu-mir-7116, mmu-mir-339, mmu-mir-1b, mmu-mir-3091,
mmu-mir-7009, mmu-mir-7064, mmu-mir-8101, mmu-mir-8098, mmu-mir-700, mmu-mir-7682, mmu-mir-7065, mmu-mir-151, mmu-mir-343, mmu-mir-6990, mmu-mir-93, mmu-mir-5122, mmu-mir-3076, mmu-mir-3061, mmu-mir-7674, mmu-mir-7082, mmu-mir-5618, mmu-mir-106b, mmu-mir-7068, mmu-mir-6908, mmu-mir-6989, mmu-mir-6968, mmu-mir-324, mmu-mir-6962, mmu-mir-7026,
mmu-mir-7669, mmu-mir-210, mmu-mir-6979, mmu-mir-6998, mmu-mir-7021, mmu-mir-7048, mmu-mir-7075, mmu-mir-1947, mmu-mir-6907, mmu-mir-5132, mmu-mir-7028, mmu-mir-7034, mmu-mir-6994, mmu-mir-8097, mmu-mir-362, mmu-mir-6407, mmu-mir-331, mmu-mir-7053, mmu-mir-7037, mmu-mir-7019, mmu-mir-188, mmu-mir-6960, mmu-mir-6905, mmu-mir-744, mmu-mir-21a,
mmu-mir-1929, mmu-mir-6966, mmu-mir-7003, mmu-mir-6987, mmu-mir-7015, mmu-mir-6911, mmu-mir-693, mmu-mir-6958, mmu-mir-6931, mmu-mir-6967-1, mmu-mir-7013, mmu-mir-6999, mmu-mir-6952, mmu-mir-500, mmu-mir-6392, mmu-mir-7063, mmu-mir-7054, mmu-mir-8106, mmu-mir-6970, mmu-mir-6900, mmu-mir-147, mmu-mir-7090, mmu-mir-491, mmu-mir-6897, mmu-mir-8107,
mmu-mir-6541, mmu-mir-3084-1, mmu-mir-8112, mmu-mir-1962, mmu-mir-6971, mmu-mir-6904, mmu-mir-6967-2, mmu-mir-7675, mmu-mir-3087, mmu-mir-6403, mmu-mir-3082, mmu-mir-1839, mmu-mir-1981, mmu-mir-8118, mmu-mir-7237, mmu-mir-5619, mmu-mir-7030, mmu-mir-3971, mmu-mir-3473a, mmu-mir-7115, mmu-mir-6913, mmu-mir-25, mmu-mir-7212, mmu-mir-3084-2, mmu-mir-6951,
mmu-mir-532, mmu-mir-1931, mmu-mir-6959, mmu-mir-6371, mmu-mir-6985, mmu-mir-5616, mmu-mir-719
